Impaired Learning MP:0012315
Mus musculus, Enrichr library MGI Mammalian Phenotype Level 4 2024

Set type: genes associated with a phenotype
Resource: http://www.informatics.jax.org/

Genes (9):
Cttnbp2, Grm5, Npc1, Arhgap32, Chd8, Shank3, Thrb, Mrpl3, Mettl15
